Disease: developmental and epileptic encephalopathy 36
Species: Danio rerio
Database: Alliance of Genome Resources disease annotations
Description: A developmental and epileptic encephalopathy characterized by X-linked dominant inheritance of infantile onset of seizures, delayed psychomotor development and in some patients dysmorphic features that has material basis in heterozygous mutation in the ALG13 gene on chromosome Xq23.
Identifier: DOID:0080470
Synonyms: ALG13-RELATED CONDITION; DEE36; early infantile epileptic encephalopathy 36; EIEE36
Parent terms: is a congenital disorder of glycosylation type I; is a early infantile epileptic encephalopathy; is a X-linked dominant disease; is a developmental and epileptic encephalopathy
Evidence codes: IEA electronic annotation

Associated genes (1):
- alg13 (ALG13 UDP-N-acetylglucosaminyltransferase subunit): implicated via orthology, IEA based on ALG13 (Hsa)
